Oguchi disease
Homo sapiens, Enrichr library DisGeNET

Set type: genes associated with a disease
Resource: https://www.disgenet.org

Genes (17):
- CABP4 (calcium binding protein 4)
- CACNA1F (calcium voltage-gated channel subunit alpha1 F)
- FGFR2 (fibroblast growth factor receptor 2)
- GNAT1 (G protein subunit alpha transducin 1)
- GPR179 (G protein-coupled receptor 179)
- GRK1 (G protein-coupled receptor kinase 1)
- GRK7 (G protein-coupled receptor kinase 7)
- GRM6 (glutamate metabotropic receptor 6)
- LRIT3 (leucine rich repeat, Ig-like and transmembrane domains 3)
- NYX (nyctalopin)
- PDE6B (phosphodiesterase 6B)
- RHO (rhodopsin)
- SAG (S-antigen visual arrestin)
- SGCG (sarcoglycan gamma)
- SLC24A1 (solute carrier family 24 member 1)
- TRAPPC9 (trafficking protein particle complex subunit 9)
- TRPM1 (transient receptor potential cation channel subfamily M member 1)
